Set: PRE2
Organism: Saccharomyces cerevisiae
Source: YeastEnrichr library PPI Hubs BioGRID 2018
Set type: interaction partners of the named gene

Genes (53):
- PRE7 (proteasome core particle subunit beta 6)
- PHO85 (cyclin-dependent serine/threonine-protein kinase PHO85)
- PRE1 (proteasome core particle subunit beta 4)
- UBR1 (E3 ubiquitin-protein ligase UBR1)
- HSM3 (Hsm3p)
- PRE3 (proteasome core particle subunit beta 1)
- UMP1 (Ump1p)
- RPN5 (proteasome regulatory particle lid subunit RPN5)
- ADD66 (Add66p)
- PRE10 (proteasome core particle subunit alpha 7)
- POC4 (Poc4p)
- DOA4 (ubiquitin-specific protease DOA4)
- UBC5 (E2 ubiquitin-conjugating protein UBC5)
- PRE8 (proteasome core particle subunit alpha 2)
- NOB1 (rRNA-binding endoribonuclease)
- PRE9 (proteasome core particle subunit alpha 3)
- RAD6 (E2 ubiquitin-conjugating protein RAD6)
- RPT5 (proteasome regulatory particle base subunit RPT5)
- VAM6 (Vam6p)
- UBC4 (E2 ubiquitin-conjugating protein UBC4)
- RPT6 (proteasome regulatory particle base subunit RPT6)
- TIF4631 (translation initiation factor eIF4G)
- PUP3 (proteasome core particle subunit beta 3)
- PBA1 (Pba1p)
- PUP1 (proteasome core particle subunit beta 2)
- FUB1 (Fub1p)
- RPN10 (proteasome regulatory particle base subunit RPN10)
- RAD23 (Rad23p)
- VPS13 (membrane morphogenesis protein VPS13)
- RPN11 (proteasome regulatory particle lid subunit RPN11)
- EST1 (Est1p)
- MMS22 (Mms22p)
- GIS2 (mRNA-binding translational activator GIS2)
- STD1 (Std1p)
- UBC1 (E2 ubiquitin-conjugating protein UBC1)
- PRE4 (proteasome core particle subunit beta 7)
- ECM29 (Ecm29p)
- SSB2 (Hsp70 family ATPase SSB2)
- RPN8 (proteasome regulatory particle lid subunit RPN8)
- CCNB1
- IRC25 (Irc25p)
- CKA1 (casein kinase 2 catalytic subunit CKA1)
- RVB2 (RuvB family ATP-dependent DNA helicase reptin)
- PRE5 (proteasome core particle subunit alpha 6)
- PRE6 (proteasome core particle subunit alpha 4)
- PRE2 (proteasome core particle subunit beta 5)
- CIC1 (Cic1p)
- PUP2 (proteasome core particle subunit alpha 5)
- CDC31 (centrin)
- SCL1 (proteasome core particle subunit alpha 1)
- PPH22 (phosphoprotein phosphatase 2A catalytic subunit PPH22)
- RPN4 (stress-regulated transcription factor RPN4)
- BLM10 (proteasome activator BLM10)
